GO term: detection of chemical stimulus involved in sensory perception of taste
Species: Gallus gallus
Database: Gene Ontology annotations
Description: The series of events involved in the perception of taste in which a gustatory chemical stimulus is received and converted into a molecular signal.
Identifier: GO:0050912
Synonyms: perception of taste, detection of chemical stimulus; perception of taste, sensory detection of chemical stimulus; perception of taste, sensory transduction of chemical stimulus; sensory detection of chemical stimulus during perception of taste; sensory detection of taste; sensory transduction of chemical stimulus during perception of taste
Parent terms: is a detection of chemical stimulus involved in sensory perception; part of sensory perception of taste
Child terms with annotated genes: detection of chemical stimulus involved in sensory perception of bitter taste (5); detection of chemical stimulus involved in sensory perception of sour taste (1); detection of chemical stimulus involved in sensory perception of sweet taste (1)
Aspect: biological process
Evidence codes: IEA electronic annotation

Genes annotated directly (3):
- FFAR4 (free fatty acid receptor 4): involved in, IEA
- TAS1R1 (taste 1 receptor member 1): involved in, IEA
- PKD2L1 (polycystin 2 like 1, transient receptor potential cation channel): involved in, IEA

Further genes annotated to more specific terms (6):
TAS2R40, LOC101747503, TAS1R3, RTP2, TAS2R7, GNAT2
